chondrocyte
Sus scrofa, TISSUES (Jensen lab), knowledge channel; confidence from 1 to 5

Cartilage cells. They make the structural components of cartilage.

Identifier: BTO:0000249
Parent terms: is a cartilage
Aspect: BrendaTissueOBO

Genes annotated directly (2):
- ACAN (aggrecan): confidence 4, UniProtKB-RC
- TGFBI (transforming growth factor beta induced): confidence 4, UniProtKB-RC
